ABpraaapapp
Caenorhabditis elegans, WormBase anatomy annotations

embryonic cell

Identifier: WBbt:0006018
Parent terms: is a apoptotic cell; is a embryonic cell

Genes expressed here (4):
- hcp-3 (Histone H3-like centromeric protein hcp-3): uncertain, WBPaper00005281
- egl-18 (Putative transcription factor egl-18): WBPaper00004833
- elt-6 (Transcription factor elt-6): WBPaper00004833
- ten-1 (EGF-like domain-containing protein;Teneurin-1;Tox-GHH domain-containing protein): WBPaper00025239
